Gene set: GOBP_NEGATIVE_REGULATION_OF_NUCLEAR_RECEPTOR_MEDIATED_GLUCOCORTICOID_SIGNALING_PATHWAY
Species: Mus musculus
Database: MSigDB 2026.2.Mm, GO biological process
Description: negative regulation of nuclear receptor-mediated glucocorticoid signaling pathway
Exact source: GO:2000323

Members (8):
- Clock (clock circadian regulator)
- Crebrf (CREB3 regulatory factor)
- Cry1 (cryptochrome circadian regulator 1)
- Phb1 (prohibitin 1)
- Per1 (period circadian clock 1)
- Nr3c1 (nuclear receptor subfamily 3, group C, member 1)
- Cry2 (cryptochrome circadian regulator 2)
- Bmal1 (basic helix-loop-helix ARNT like 1)
